# 18614019-TableS4b

Organism: Mus musculus
Source: Enrichr library GeneSigDB
Set type: gene signatures transcribed from tables of published papers
Resource: https://pubmed.ncbi.nlm.nih.gov/22110038/

Genes (374):
0610030E20Rik, Kansl1, Hapstr1, Igsf23, Mturn, Marf1, Pomk, 4930555G01Rik, Zfp266, Firre, Mtcl2, Zfp945, Abhd14b, AC102611.2, AC123606.1, AC125186.3, AC131178.3, AC131756.1, AC133096.1, AC135567.1, AC148988.2, Acta2, Adgrl1, Agpat4, Agtrap,
Ahr, Alox5, Amotl1, Ankrd11, Ankrd24, Anp32-ps, Anp32e, Anxa6, Anxa8, Anxa9, Ap3m2, Apc, Apobec1, Arhgef15, Arid1b, Arid2, Arl8a, Asb9, Asxl2, Atp5if1, AW555464, B4galnt4, Bag2, Bahcc1, BC065397,
BC068157, Bcar3, Bcl2, Bcl7a, Bdh2, Bnc2, Bst2, Btbd19, C77370, Cand2, Cbx6, Ccnd1, Cd9, Cdc42, Cdca2, Cdk17, Cdk6, Celf5, Chd2, Chd9, Cilk1, Clip3, Cnih2, Cnn1, Cnn2,
Cnot10, Cnpy1, Cpeb1, Cpsf6, Cradd, Creb1, Crip2, Csnk1a1, Csnk1e, CT025653.2, Cuedc1, Cysltr1, Arhgef25, Tmem131l, D930048N14Rik, Dact1, Dbn1, Dcaf8, Dclk2, Dcxr, Def6, Dennd1b, Dgka, Dmpk, Dmrt1,
Dnajc6, Dock5, Dpys, Dsg2, Dtna, Dtx4, Efs, Emd, Epb41l4a, Eps8, Ercc5, Etnk1, Exosc8, Eya1, Fam43a, Fbxw26, Fez1, Fhip2a, Fign, Fkbp9, Flot2, Fnd3c2, Fndc3c1, Gadd45a, Galnt6,
Gemin8, Gjb3, Gjb5, Gm10165, Gm3558, Gm4532, Gm5458, Gnas, Gnb4, Gnl3l, Gpt2, Grb10, Grip1, Gsk3b, Gtf2ird1, Macroh2a3, Has2, Hes6, Higd1c, Hnf1a, Hnrnpr, Hook3, Ier5l, Ift122, Igdcc4,
Igf1r, Ildr1, Inpp5d, Insr, Irf2bp2, Itga9, Jmjd6, Jph1, Junb, Kat2b, Kat5, Kctd15, Kif13a, Kif1c, Klf12, Klf15, Klf4, Klf7, Klhdc2, Klhl42, Kmt2a, Kmt2e, Lats1, Lgi2, Lima1,
Lmln, Lpin1, Lpp, Lrrc2, Lrrfip1, Map3k12, Mapk6, Marcks, Marcksl1, Mcoln1, Mdm4, Meg3, Mettl27, Mex3a, Mfap3l, Mid1, Mmgt2, Mmp14, Mmp23, Mmrn2, MMU-MIR-101A, Mir377, Mok, Mpzl2, Ms4a10,
Msl1, Mt1, Mta3, Map7, Mtss1, Mtus1, Myl9, N4bp2l2, NAT5, NAT6, Naprt, Nbn, Ncam1, Ncapd2, Ncs1, Nedd4, Nf2, Nfatc4, Nfkb1, Niban3, Nkx6-3, Nlk, Nlrp4a, Nnat, Nono,
Notch3, Npepps, Npr3, Nr2c1, Nrbp2, Nsf, Nsmaf, Odf2, Or8d4, Orai3, P2rx7, Pabpn1, Pawr, Pcdhga11, Pdzd4, Peg12, Peli2, Phip, Phlda2, Phlpp1, Pi4k2b, Pimreg, Pitpnc1, Plekha5, Plekhg2,
Pnpla6, Polk, Ppfia4, Ppp1cb, Prdx2, Prkce, Proc, Prps2, Prune1, Psmc2, Psrc1, Pstk, Ptbp2, Ptgfrn, Ptpn14, Ptprs, Ptprv, Rab23, Rab3gap2, Raf1, Rai1, Rap1gds1, Rassf1, Rbfox2, Rbmx,
Reep3, Rev1, Rims1, Zfp26, Rnf170, RP23-199A2.3, RP23-207H18.3, RP24-201D17.1, Rprd2, Rprm, Rtkn, Sall1, Sbf2, Sema3e, Septin1, Setbp1, Setd7, Sfmbt2, Shld2, Sik1, Slc1a3, Slc25a36, Slc27a3, Slc38a1, Slc43a2,
Slc9b2, Smarcc2, Smo, SNORA73, SNORD113, Snrnp70, Sntb2, Socs2, Sort1, Sox11, Sox4, Spaca4, Srcin1, Srf, Srgap2, St8sia1, Star, Syde1, Synj2bp, Synpo2l, Tacc2, Tanc1, Tango6, Tfap2c, Terf2,
Tet3, Thpo, Tnfsf13, Tox3, Tpm3, Tpm4, Traf3ip2, Trib3, Trim67, Trio, Tro, Trp53inp1, Trp73, Trpc2, Trps1, Tspan7, Tssk5, Ttc28, Ttc7b, Ttll6, U6, Uap1l1, Ube2e2, Ubr3, Uevld,
Usp7, Utrn, Vangl1, Vezf1, Vps36, Vsig10, Wdr35, Whrn, Wipf1, Wscd1, Zbed3, Zbtb10, Zdbf2, Zfhx3, Zfp110, Zfp160, Zfp185, Zfp365, Zfp606, Zfp609, Zfp704, Zfp768, Zfp827, Zmat3

Study: PMID:18614019
